RESPONSE TO ANTIDEPRESSANTS IN DEPRESSION
Homo sapiens, Enrichr library GWAS Catalog 2025

Set type: genes mapped to variants associated with a trait
Resource: https://www.ebi.ac.uk/gwas

Genes (10):
RASGEF1B, PPP5C, SLC22A8, RNF24, TSLIG3A, ALX4, LYPD6B, DPP10, RHOU, RAB4A
